# Arid1a

Organism: Mus musculus
Source: miEAA, miRTarBase mature

microRNAs (3):
mmu-miR-9-5p, mmu-miR-30e-5p, mmu-miR-340-5p
